autosomal recessive spinocerebellar ataxia 17
Danio rerio, Alliance of Genome Resources disease annotations

An autosomal recessive cerebellar ataxia that has material basis in homozygous mutation in the CWF19L1 gene on chromosome 10q24.

Identifier: DOID:0080064
Synonyms: CWF19L1-RELATED CONDITION; SCAR17
Parent terms: is a autosomal recessive cerebellar ataxia
Evidence codes: IEA electronic annotation

Associated genes (1):
- cwf19l1 (CWF19 like cell cycle control factor 1): implicated via orthology, IEA based on CWF19L1 (Hsa)
